microRNA set: BLCAP
Species: Homo sapiens
Database: miEAA, NPInter mature

microRNAs (64):
- hsa-miR-103a-2-5p
- hsa-miR-1183
- hsa-miR-1207-3p
- hsa-miR-1248
- hsa-miR-1252-5p
- hsa-miR-1265
- hsa-miR-1288-3p
- hsa-miR-1289
- hsa-miR-130a-3p
- hsa-miR-1322
- hsa-miR-140-3p
- hsa-miR-148a-3p
- hsa-miR-148b-3p
- hsa-miR-152-3p
- hsa-miR-1913
- hsa-miR-194-3p
- hsa-miR-1972
- hsa-miR-199a-3p
- hsa-miR-199b-3p
- hsa-miR-2355-5p
- hsa-miR-23a-3p
- hsa-miR-23b-3p
- hsa-miR-23c
- hsa-miR-26a-2-3p
- hsa-miR-26b-3p
- hsa-miR-27a-3p
- hsa-miR-27b-3p
- hsa-miR-302b-3p
- hsa-miR-302d-3p
- hsa-miR-3117-3p
- hsa-miR-3137
- hsa-miR-3169
- hsa-miR-3179
- hsa-miR-3185
- hsa-miR-3194-5p
- hsa-miR-3199
- hsa-miR-323a-3p
- hsa-miR-328-3p
- hsa-miR-365a-3p
- hsa-miR-424-3p
- hsa-miR-4252
- hsa-miR-4302
- hsa-miR-499a-3p
- hsa-miR-512-3p
- hsa-miR-513a-3p
- hsa-miR-524-3p
- hsa-miR-525-3p
- hsa-miR-532-3p
- hsa-miR-548a-3p
- hsa-miR-548e-3p
- hsa-miR-548f-3p
- hsa-miR-548g-3p
- hsa-miR-548x-3p
- hsa-miR-588
- hsa-miR-589-3p
- hsa-miR-606
- hsa-miR-608
- hsa-miR-625-3p
- hsa-miR-648
- hsa-miR-668-3p
- hsa-miR-6835-3p
- hsa-miR-711
- hsa-miR-9-3p
- hsa-miR-93-3p
